GO term: hippo signaling
Species: Xenopus laevis
Database: Gene Ontology annotations
Description: An intracellular signaling cascade that starts with the activation of hippo (STK4/MST1 and STK3/MST2 in mammals and hpo kinase in Drosophila). Hippo then phosphorylates LATS1/2, which in turn phosphoylates the transcriptional co-activator YAP1 (yki in Drosophila), leading to its cytosolic retention and/or degradation.
Identifier: GO:0035329
Synonyms: hippo signal transduction; hippo signaling pathway
Parent terms: is a intracellular signal transduction
Aspect: biological process
Evidence codes: IEA electronic annotation; ISS sequence or structural similarity

Genes annotated directly (2):
- stk3.S (serine/threonine kinase 3 S homeolog): acts upstream of or within, ISS
- stk4.S (serine/threonine kinase 4 S homeolog): acts upstream of or within, ISS

Genes annotated directly: acts upstream of or within, IEA (8):
- lats1.S (large tumor suppressor kinase 1 S homeolog)
- lats2.L (large tumor suppressor kinase 2 L homeolog)
- lats2.S (large tumor suppressor kinase 2 S homeolog)
- sav1.L (salvador family WW domain containing protein 1 L homeolog)
- sav1.S (salvador family WW domain containing protein 1 S homeolog)
- tead1.S (TEA domain family member 1 (SV40 transcriptional enhancer factor) S homeolog)
- tead2.L (TEA domain transcription factor 2 L homeolog)
- tead2.S (TEA domain transcription factor 2 S homeolog)
